Organism: Homo sapiens
Source: Harmonizome dataset GO Cellular Component Annotations 2015
Set type: cellular component

Genes (41):
ACP1, ASPSCR1, BIRC2, CABP1, CACNB4, CD2, CDH1, CHMP4A, CHMP4B, CHUK, DIABLO, DLG1, DSG1, FGFR3, G6PD, GEM, GM2A, GNB1L, HTRA2, IKBKB, JUP, KIT, LDLRAP1, MAP2K2, PGM5,
PKP4, PTEN, PTP4A1, PTPN22, PTPN3, PTPN4, PTPN7, RAB21, RGS2, RNF31, SHROOM4, TH, TRAF2, TRAF3, TRAF5, TRAF6

Gene list: cytoplasmic side of plasma membrane
The leaflet the plasma membrane that faces the cytoplasm and any proteins embedded or anchored in it or attached to its surface. (Gene Ontology, GO_0009898)
Link: http://amigo.geneontology.org/amigo/term/GO:0009898
